Gene list: MP_DECREASED_SKELETAL_MUSCLE_FIBER_DIAMETER
Species: Mus musculus
Database: MSigDB 2026.2.Mm, Mammalian Phenotype Ontology
Description: decreased width of the cross-sectional distance that extends from one lateral edge of a skeletal muscle fiber, through its center and to the opposite lateral edge
Exact source: MP:0009402

Members (46):
- Capn3 (calpain 3)
- Ecsit (ECSIT signalling integrator)
- Ryr1 (ryanodine receptor 1, skeletal muscle)
- Lmna (lamin A)
- Tcap (titin-cap)
- Acta1 (actin alpha 1, skeletal muscle)
- Plec (plectin)
- Trim32 (tripartite motif-containing 32)
- Plaa (phospholipase A2, activating protein)
- Col13a1 (collagen, type XIII, alpha 1)
- Dmd (dystrophin, muscular dystrophy)
- Fhl1 (four and a half LIM domains 1)
- Selenon (selenoprotein N)
- Dmpk (dystrophia myotonica-protein kinase)
- Bub1b (BUB1B, mitotic checkpoint serine/threonine kinase)
- Barx2 (BarH-like homeobox 2)
- Dock1 (dedicator of cytokinesis 1)
- Clcc1 (chloride channel CLIC-like 1)
- Fbn2 (fibrillin 2)
- Neb (nebulin)
- Rer1 (retention in endoplasmic reticulum sorting receptor 1)
- Pabpn1 (poly(A) binding protein, nuclear 1)
- Slc6a6 (solute carrier family 6 (neurotransmitter transporter, taurine), member 6)
- Chst14 (carbohydrate sulfotransferase 14)
- Myh3 (myosin, heavy polypeptide 3, skeletal muscle, embryonic)
- Parl (presenilin associated, rhomboid-like)
- Pacsin3 (protein kinase C and casein kinase substrate in neurons 3)
- Lamc1 (laminin, gamma 1)
- Dusp1 (dual specificity phosphatase 1)
- Scyl1 (SCY1-like 1 (S. cerevisiae))
- Ppp3cb (protein phosphatase 3, catalytic subunit, beta isoform)
- Plpp7 (phospholipid phosphatase 7 (inactive))
- Fzd4 (frizzled class receptor 4)
- Pax7 (paired box 7)
- Usp19 (ubiquitin specific peptidase 19)
- Dnm2 (dynamin 2)
- Cth (cystathionine gamma lyase)
- Ski (ski proto-oncogene)
- Sgcg (sarcoglycan, gamma (dystrophin-associated glycoprotein))
- R3hdml (R3H domain containing-like)
- Gmppa (GDP-mannose pyrophosphorylase A)
- Tnnt1 (troponin T1, skeletal, slow)
- Trim72 (tripartite motif-containing 72)
- Stim1 (stromal interaction molecule 1)
- Col25a1 (collagen, type XXV, alpha 1)
- Rps6kb1 (ribosomal protein S6 kinase B1)
